Organism: Homo sapiens
Source: Harmonizome dataset InterPro Predicted Protein Domain Annotations
Set type: protein domain
Association: protein-protein domain associations by sequence similarity to domain signatures
Measurement: association by computational motif search

Genes (10):
- TXNRD1 (thioredoxin reductase 1)
- AIFM2 (AIF family member 2, ferroptosis suppressor)
- PYROXD1 (pyridine nucleotide-disulphide oxidoreductase domain 1)
- TXNRD3 (thioredoxin reductase 3)
- TXNRD2 (thioredoxin reductase 2)
- AIFM3 (AIF family member 3)
- DLD (dihydrolipoamide dehydrogenase)
- SQOR (sulfide quinone oxidoreductase)
- AIFM1 (apoptosis inducing factor mitochondria associated 1)
- GSR (glutathione-disulfide reductase)

Set: Pyridine nucleotide-disulphide oxidoreductase, FAD/NAD(P)-binding domain
Link: https://www.ebi.ac.uk/interpro/entry/IPR023753
